Set: positive regulation of protein metabolic process (GO:0051247)
Species: Caenorhabditis elegans
Database: WormEnrichr library GO Biological Process GeneRIF
Set type: genes linked to the term through PubMed papers that mention both

Genes (20):
skn-1 sma-6 let-99 daf-16 dre-1 pmk-3 unc-13 mig-5 fpn-1.1 unc-8 lgl-1 sma-10 dsh-2 blmp-1 pros-1 unc-18 sydn-1 dapk-1 pinn-1 tom-1
